16467079-Table3a
Homo sapiens, Harmonizome dataset GeneSigDB Published Gene Signatures

Study: PMID:16467079
Link: http://genesigdb.org/genesigdb/signaturedetail.jsp?signatureId=16467079-Table3a
Set type: PubMedID
Association: gene-PubMedID associations by PubMedID of publication reporting gene signature
Measurement: association by data aggregation

Genes (11):
EHHADH, EIF2B5, HES1, MYNN, NDUFB5, OPA1, PDCD10, POLR2H, RAP2B, RFC4, TFDP2
